Transcription factor: POU6F1 (POU class 6 homeobox 1)
Species: Homo sapiens
Database: ChEA3, ARCHS4 co-expression library
Content: the 300 genes whose expression follows the factor's most closely across public RNA-seq samples

Co-expressed genes (300):
FAIM2, PHYHIP, STX1B, DNM1, TPPP, KIF5A, PACSIN1, KCNJ9, B3GAT1, RUNDC3A, MAPT, SYN1, BRSK1, TMEM151B, ATP1A3, CAMK2A, NDRG4, GABBR1, SLC17A7, NRXN2, SNCB, GRIN1, HPCAL4, MAPK8IP2, KIAA0513,
KIF1A, VAMP2, CLIP3, RPH3A, CPLX2, GNAO1, DLG4, CEND1, SLC12A5, SNPH, RAB3A, PHF24, STXBP1, PNMA8B, SYP, IQSEC3, SCAMP5, SCN2B, CPLX1, PSD, RBFOX3, KCNQ2, SYNGR1, LGI3, PPP2R2C,
SLC6A17, JPH4, CAMK2B, SRCIN1, CADM3, TMEM59L, FAM131B, MAPK8IP1, LYNX1, RAB6B, PRRT2, NDRG2, GABRD, KCNT1, SV2A, CA11, ASPNAT, KNDC1, MAP1A, NCDN, JPH3, PALM, BSN, DIRAS2, MTURN,
ARNT2, DDN, NAPB, ADGRB2, ARHGEF4, NYAP1, MAP3K10, CNTNAP1, SNAP91, SEPTIN3, IDS, KCNJ4, PRKAR1B, FBXL16, SULT4A1, SLC8A2, RBFOX1, KCNA2, APLP1, RIMS3, THRA, ARHGDIG, NCS1, TTBK1, GAS7,
PDZD4, APBB1, ATP1A2, NPTXR, DLGAP1, ATP2B3, TUBB4A, AGAP2, PIANP, NGEF, CBX7, LRRC4B, SYN2, UNC13A, FAM163B, MAPRE3, SYT11, UNC5A, LMTK3, KIF3C, CLSTN3, SEPTIN4, CNN2P8, MAPK8IP3, OLFM1,
SV2B, SEPTIN5, STMN3, PLEKHB1, CAMKK1, DIRAS1, SLC22A17, RNF112, GDI1, RAPGEF4, NRGN, MPPED1, TMOD2, CTNND2, CASKIN1, APBA1, MCF2L, ZNF365, AK5, HCN2, CRTC1, PPFIA4, MGAT5B, MYT1L, DUSP8,
ADCY1, FAM131A, SPTBN4, SVOP, ABCA2, MBP, PNMA2, DNAJC6, ATP1B2, GALNT17, PKD1, CDK5R1, LMTK1, CDH22, SLC25A23, SCN1B, HAPLN4, BRSK2, APBA2, CHRM1, CAMKK2, CALM3, CDK5R2, KCNC1, ENO2,
RASGRF1, ATP2B2, DOCK3, TMEM151A, SH3GL2, NFASC, OTUD7A, PGBD5, ARHGEF9, TMEM130, KCNB1, MOG, SFXN5, ASNSP3, ADAM11, SPOCK2, NMNAT2, FRRS1L, TNK2, CADM2, CALM1, CAMK1D, PAQR6, RNF157, ADGRB1,
REEP2, ADGRL1, MOBP, CORO2B, CACNG7, GPRC5B, ANK2, DLGAP3, GALNT9, ZBTB18, FAM219A, KCNH3, HPCA, ACSL6, KCNS1, PITPNM3, LRTM2, CLSTN1, SCN3B, SHC3, ATCAY, EPB41L1, KIF1B, CTNNA2, CALN1,
ENHO, SCN4B, CHST1, MTSS2, FBXO41, ATP6V0A1, IQSEC2, NSG2, DOC2B, ADCY2, PRKCG, CARNS1, HRH3, TAFA5, TOM1L2, CACNG3, ARHGEF25, GRIN2C, NCAM1, RTN3, SHANK1, TYRO3, CELF3, GABBR2, PDE2A,
PPFIA3, RAP1GAP, NALCN, DOC2A, PNMA8A, RGS11, DGKZ, NEURL1, SMIM10L2A, RTN1, FN3K, ST8SIA5, GPM6B, PTPN5, PRKCZ, RAB11FIP4, DNAJB2, CAMKV, KCNN1, PPP2R2B, CREG2, KCNJ10, SNAP25, GNG7, CABP1,
PDE1B, CYP46A1, ABR, CAMTA2, NRXN3, SLC6A1, TLCD3B, MCF2L2, WSCD2, RIMS4, ADAM22, PACS2, STAC2, ELMOD1, DTNA, SCD5, FEZ1, MAP2, CBLN3, PREPL, ATP6V0E2, NPTX1, GOLGA7B, ATP9A, CAMK2N1
